Organism: Caenorhabditis elegans
Source: WormBase phenotype annotations

Genes whose perturbation gives this phenotype (121):
- 21ur-11728 (ncRNA): (allele) WBPaper00043908
- 21ur-13027 (ncRNA): (allele) WBPaper00043908
- 21ur-14233 (ncRNA): (allele) WBPaper00043908
- acd-2 (DEgenerin Like): (allele) WBPaper00043908
- acr-10 (AcetylCholine Receptor): (allele) WBPaper00043908
- acr-11 (AcetylCholine Receptor): (allele) WBPaper00043908
- acr-15 (Acetylcholine receptor subunit alpha-type acr-15): (allele) WBPaper00043908
- acr-18 (AcetylCholine Receptor): (allele) WBPaper00043908
- acr-2 (Acetylcholine receptor subunit beta-type acr-2): (allele) WBPaper00043908
- acr-21 (AcetylCholine Receptor): (allele) WBPaper00043908
- acr-23 (Acetylcholine receptor monepantel-1;Betaine receptor acr-23): (allele) WBPaper00043908
- acr-3 (Acetylcholine receptor subunit beta-type acr-3): (allele) WBPaper00043908
- acr-6 (AcetylCholine Receptor): (allele) WBPaper00043908
- acr-9 (AcetylCholine Receptor): (allele) WBPaper00043908
- apb-1 (AP complex subunit beta): (allele) WBPaper00043908
- asic-2 (Degenerin-like protein asic-2): (allele) WBPaper00043908
- bas-1 (Aromatic-L-amino-acid decarboxylase): (allele) WBPaper00043908
- basl-1 (Aromatic-L-amino-acid decarboxylase): (allele) WBPaper00043908
- C02D4.9 (ncRNA): (allele) WBPaper00043908
- C15C8.6 (Serpentine Receptor, class Z): (allele) WBPaper00043908
- C15C8.8 (uncharacterized protein): (allele) WBPaper00043908
- cat-4 (GTP cyclohydrolase 1): (allele) WBPaper00043908
- dat-1 (Sodium-dependent dopamine transporter): (allele) WBPaper00043908
- del-1 (Amiloride-sensitive sodium channel subunit alpha;Degenerin del-1): (allele) WBPaper00043908
- del-4 (Amiloride-sensitive sodium channel): (allele) WBPaper00043908
- del-7 (Acid-sensing ion channel 1-like): (allele) WBPaper00043908
- del-9 (DEgenerin Like): (allele) WBPaper00043908
- dnc-1 (Dynactin subunit 1;Dynein associated protein domain-containing protein): (allele) WBPaper00043908
- dop-3 (Dopamine receptor 3): (allele) WBPaper00043908
- eat-16 (RGS domain-containing protein;Regulator of G-protein signaling 7): (allele) WBPaper00043908
- egas-2 (EGF-like domain-containing protein): (allele) WBPaper00043908
- egas-3 (EGF-like domain-containing protein): (allele) WBPaper00043908
- egl-2 (Potassium voltage-gated channel protein eag): (allele) WBPaper00043908
- egl-21 (Carboxypeptidase E): (allele) WBPaper00043908
- egl-36 (Potassium voltage-gated channel protein egl-36): (allele) WBPaper00043908
- egl-40: (allele) WBPaper00043908
- egl-44 (TEA domain-containing protein;Transcription enhancer factor-like protein egl-44): (allele) WBPaper00043908
- egl-9 (Hypoxia-inducible factor prolyl hydroxylase): (allele) WBPaper00043908
- ets-10 (ETS class transcription factor): (allele) WBPaper00043908
- flp-10 (FMRF-Like Peptide): (allele) WBPaper00043908
- flp-11 (SPLDEEDFAPESPLQ-amide): (allele) WBPaper00043908
- flp-12 (FMRF-Like Peptide): (allele) WBPaper00043908
- flp-16 (GQTFVRF-amide): (allele) WBPaper00043908
- flp-17 (FMRF-Like Peptide): (allele) WBPaper00043908
- flp-19 (WANQVRF-amide): (allele) WBPaper00043908
- flp-21 (GLGPRPLRF-amide): (allele) WBPaper00043908
- flp-25 (FMRF-Like Peptide): (allele) WBPaper00043908
- flp-28 (FMRF-Like Peptide): (allele) WBPaper00043908
- flp-3 (TPLGTMRF-amide): (allele) WBPaper00043908
- flp-33 (FMRF-Like Peptide): (allele) WBPaper00043908
- flp-6 (QQDSEVEREMM): (allele) WBPaper00043908
- gpa-11 (Guanine nucleotide-binding protein alpha-11 subunit): (allele) WBPaper00043908
- gpa-12 (Guanine nucleotide-binding protein alpha-12 subunit): (allele) WBPaper00043908
- gpa-13 (Guanine nucleotide-binding protein alpha-13 subunit): (allele) WBPaper00043908
- gpa-14 (Guanine nucleotide-binding protein alpha-14 subunit): (allele) WBPaper00043908
- gpa-15 (Guanine nucleotide-binding protein alpha-15 subunit): (allele) WBPaper00043908
- gpa-16 (Guanine nucleotide-binding protein alpha-16 subunit): (allele) WBPaper00043908
- gpa-17 (G Protein, Alpha subunit): (allele) WBPaper00043908
- gpa-2 (Guanine nucleotide-binding protein alpha-2 subunit): (allele) WBPaper00043908
- gpa-3 (Guanine nucleotide-binding protein alpha-3 subunit): (allele) WBPaper00043908
- gpa-4 (Guanine nucleotide-binding protein alpha-4 subunit): (allele) WBPaper00043908
- gpa-5 (Guanine nucleotide-binding protein alpha-5 subunit): (allele) WBPaper00043908
- gpa-6 (Guanine nucleotide-binding protein alpha-6 subunit): (allele) WBPaper00043908
- gpa-7 (Guanine nucleotide-binding protein alpha-7 subunit): (allele) WBPaper00043908
- ins-15 (INSulin related): (allele) WBPaper00043908
- ins-16 (INSulin related): (allele) WBPaper00043908
- ins-31 (INSulin related): (allele) WBPaper00043908
- K11G12.9 (ncRNA): (allele) WBPaper00043908
- lev-8 (AcetylCholine Receptor): (allele) WBPaper00043908
- lon-2 (LONg): (allele) WBPaper00043908
- lov-1 (Location of vulva defective 1): (allele) WBPaper00043908
- M01A10.7 (ncRNA): (allele) WBPaper00043908
- mod-1 (Serotonin-gated chloride channel mod-1): (allele) WBPaper00043908
- nlp-12 (Neuropeptide-Like Protein): (allele) WBPaper00043908
- nlp-14 (Neuropeptide-Like Protein): (allele) WBPaper00043908
- nlp-15 (Neuropeptide-Like Protein): (allele) WBPaper00043908
- nlp-17 (Neuropeptide-Like Protein): (allele) WBPaper00043908
- nlp-18 (Neuropeptide-Like Protein): (allele) WBPaper00043908
- nlp-20 (Neuropeptide-Like Protein): (allele) WBPaper00043908
- npr-1 (Neuropeptide receptor npr-1): (allele) WBPaper00043908
- npr-11 (Putative neuropeptide Y receptor 11): (allele) WBPaper00043908
- npr-2 (G-protein coupled receptors family 1 profile domain-containing protein): (allele) WBPaper00043908
- npr-3 (Neuropeptide receptor 3): (allele) WBPaper00043908
- npr-4 (G-protein coupled receptors family 1 profile domain-containing protein): (allele) WBPaper00043908
- npr-5 (G-protein coupled receptors family 1 profile domain-containing protein): (allele) WBPaper00043908
- ocr-3 (Ion transport domain-containing protein): (allele) WBPaper00043908
- ocr-4 (Ion transport domain-containing protein): (allele) WBPaper00043908
- ocrl-1 (Rho-GAP domain-containing protein): (allele) WBPaper00043908
- octr-1 (G-protein coupled receptors family 1 profile domain-containing protein): (allele) WBPaper00043908
- osm-9 (Ion transport domain-containing protein): (allele) WBPaper00043908
- pmk-1 (Mitogen-activated protein kinase pmk-1): (allele) WBPaper00043908
- ser-1 (G-protein coupled receptors family 1 profile domain-containing protein): (allele) WBPaper00043908
- ser-2 (G-protein coupled receptors family 1 profile domain-containing protein;Tyramine receptor Ser-2): (allele) WBPaper00043908
- ser-4 (G-protein coupled receptors family 1 profile domain-containing protein): (allele) WBPaper00043908
- ser-5 (G-protein coupled receptors family 1 profile domain-containing protein): (allele) WBPaper00043908
- ser-7 (G-protein coupled receptors family 1 profile domain-containing protein): (allele) WBPaper00043908
- snf-10 (Transporter): (allele) WBPaper00043908
- snf-11 (Transporter): (allele) WBPaper00043908
- snf-2 (Transporter): (allele) WBPaper00043908
- snf-4 (pseudo): (allele) WBPaper00043908
- snf-6 (Sodium-dependent acetylcholine transporter): (allele) WBPaper00043908
- snf-7 (Transporter): (allele) WBPaper00043908
- snf-9 (Sodium-dependent nutrient amino acid transporter 1): (allele) WBPaper00043908
- sup-9 (Two pore potassium channel protein sup-9): (allele) WBPaper00043908
- syg-1 (Ig-like domain-containing protein;Synaptogenesis protein syg-1): (allele) WBPaper00043908
- T19A6.1 (PQ-loop repeat-containing protein 1): (allele) WBPaper00043908
- tdc-1 (Tyrosine decarboxylase): (allele) WBPaper00043908
- tom-1 (Lethal giant larvae homologue 2 domain-containing protein;V-SNARE coiled-coil homology domain-containing protein): (allele) WBPaper00043908
- tph-1 (Biopterin-dependent aromatic amino acid hydroxylase family profile domain-containing protein): (allele) WBPaper00043908
- trp-1 (Transient receptor ion channel domain-containing protein;Transient-receptor-potential-like protein): (allele) WBPaper00043908
- trp-2 (Transient receptor ion channel domain-containing protein): (allele) WBPaper00043908
- trp-4 (Ion transport domain-containing protein): (allele) WBPaper00043908
- trpa-2 (Ion_trans domain-containing protein): (allele) WBPaper00043908
- trpl-2 (Ion_trans domain-containing protein): (allele) WBPaper00043908
- tyra-3 (G-protein coupled receptors family 1 profile domain-containing protein): (allele) WBPaper00043908
- unc-105 (Degenerin-like protein unc-105): (allele) WBPaper00043908
- unc-118: (allele) WBPaper00043908
- unc-29 (Acetylcholine receptor subunit beta-type unc-29): (allele) WBPaper00043908
- W07E11.1 (glutamate synthase (NADH)): (allele) WBPaper00043908
- ZK1010.t1 (tRNA-Ser): (allele) WBPaper00043908
- ZK1290.18 (ncRNA): (allele) WBPaper00043908

Phenotype: forward point velocity increased
Animals exhibit increased velocity of forward translocation of any point along the animal's track from that observed for control animals.
Identifier: WBPhenotype:0002322
Parent terms: is a forward point velocity variant
